Organism: Homo sapiens
Source: DIANA-TarBase v9

Targets supported by Chimeric fragments (4):
- CMBL (carboxymethylenebutenolidase homolog)
- OTUD1 (OTU deubiquitinase 1)
- RPL23 (ribosomal protein L23)
- CELF2 (CUGBP Elav-like family member 2)

Targets supported by Chimeric fragments, PAR-CLIP (1):
HSP90AB1

Targets supported by HITS-CLIP (484):
STK39, GALNT7, MACF1, KBTBD11-OT1, ENO2, RBM12B, TRAF4, NRXN1, CLN8, GLUL, SLC17A6, UMPS, PCM1, KLHL12, TMCO1, OBSCN, CORO1C, ZBTB39, KNL1, AFTPH, MYO5A, TSNAX-DISC1, NR2E1, SLC35F5, SCG2,
DMTN, BIRC3, COPS2, HELZ, HMGCS1, CZIB, BCAS1, ANKS1A, ACADVL, UAP1, BIRC2, PAIP2, IDH1, TP53INP2, SEC24B, KIAA1549L, PTPRZ1, MEF2D, STAU1, PTDSS2, GMFB, FLRT2, PLPPR4, NDFIP1, CNOT6,
TRAPPC8, SCN3A, FBXO7, EEF1A2, GPM6B, MSH6, LIX1L, PCDHGC3, ENTPD4, GABRB2, EPHA5, ZNF555, TNPO1, DTNB, BTBD8, MED17, PSMB4, PDGFRA, DNAJC1, SARS1, KLC1, HSPA1A, PPP1R7, SMC5, TMEM130,
THNSL1, ALDH3A2, SMARCAD1, PDE3A, FKBP15, SCAI, UBE2Z, INPP5A, UBE2K, OST4, XPO5, TNS1, FRY, MAPK8, ADK, MEF2C, MALT1, UXT, DMXL2, PTP4A2, LUZP1, SEMA6B, RFX4, ADGRL3, ZFP36L2,
SPCS3, SYNGAP1, TGFBR1, ACTN4, SLC25A20, PIM3, FNIP1, PCDHAC2, RPRD1B, CDIPT, SCAP, SMAD5, ECHDC1, MRAS, APOLD1, RHBDL3, BLTP1, PPM1E, MAN2A1, GLS, PSMC2, BCL9, MAP2, PHYHIPL, NFKBIB,
PTPN14, TEAD4, RASGRF2, MDH2, KHSRP, SUCLA2, ATP6V0A1, NUP107, EML2, DHX15, MAPRE1, EPHA4, EXPH5, FUBP1, MAP2K3, ZNF18, TRPC4AP, GJB1, TOP2B, STIL, GDI1, FNDC3A, RYR2, CNOT1, SV2A,
RABGAP1L, DYNC2H1, KCNT1, SLMAP, AMIGO2, RALGAPA1, SLC12A4, PSMD9, FCGBP, NUDCD3, MYORG, CCDC92, XYLT2, LONRF2, PHF20L1, HNRNPUL2-BSCL2, TPST1, SEMA3E, ARL2-SNX15, RFC1, BMPR1A, TXNRD1, KIAA1217, SYN3, CNIH1,
C19orf12, RMC1, ENSG00000100101, RANBP2, MYO10, SLC6A17, EHMT2, JADE1, LSM14A, P3H4, MYO9A, PLEKHM2, SETBP1, AHSG, GLB1, CTR9, SYNCRIP, RNF145, ELAVL3, CCNT2, KIF5C, ENSG00000273734, ENSG00000291239, FILIP1, MGAT4B,
GRIA1, VIRMA, ACVR1, GYS1, SBNO1, NR2C2, NACC2, ENSG00000256950, ZNF799, ZNF169, ANXA5, SPTBN2, EEA1, NNT, LAP3, INTU, RABEP1, RBM28, SERPING1, CPB1, NCAN, ATG3, KIDINS220, WDR47, TBC1D23,
CRIM1, USP15, MB21D2, PTK2B, FDFT1, SLC30A9, KIF5B, ARFGEF1, C1QTNF4, CPEB2, SLF1, SPEN, TEX10, SPG7, SPECC1L, FRYL, OLFM1, DNM1, LIG3, KLHL9, ZBTB11, CISD2, NUDT9, MYOM2, SYN2,
DRG2, MAN2A2, IREB2, SPPL2B, APC, ANKHD1-EIF4EBP3, SLC25A25, ZNF568, RSPRY1, KIAA1586, PICK1, SHC3, MYH9, DOCK9, FKBP8, LDB1, NR3C2, TRAF7, UBAP2, SCAND1, RGP1, SCARA3, PRPF40A, NEO1, GFPT1,
PBRM1, MSMO1, PFKP, KSR2, ENSG00000256500, GAB1, PLPPR5, LAMA2, MRFAP1L1, ENSG00000262302, POU6F1, TSNAX, AKT3, MAVS, TMED10, ARL2, ZNF532, EAF1, MRPL16, PTPRK, SCN1A, BABAM2, PRRC1, GAN, XPO7,
PCDH19, IGFBP7, ELF1, ZNF423, DUSP6, GPR139, ENC1, SRPK2, ENSG00000285238, HPS6, TACC1, CRIPT, ZMAT2, PAIP2B, KLHL42, PLS3, KBTBD11, MTCL1, LRRC38, PTN, SEZ6, SCN2A, STAT3, KDM6B, ARFGEF2,
RAPGEF4, ZNF559-ZNF177, ENSG00000284057, AFDN, OLFML2A, AKAP9, ZNF236, MYO1B, DGKE, CRTC2, ECPAS, OBSL1, ITGA1, CDC42EP4, PTK2, HNRNPF, USP54, CSTF3, MGAT2, LYRM4, VPS26A, ZNF177, RGPD2, ZNF804A, SLC11A2,
SPCS1, OPRM1, MCM3, RGPD6, FLNC, RAB5B, TRUB2, NEXMIF, FBXO21, SNAPC3, SYNJ1, DNAJC12, STRAP, RAB39B, RBM4, DAPK1, RPF2, STXBP5, ADAM9, ASTN2, ACLY, FOXG1, ZNF595, PSAP, CADM2,
RPS10-NUDT3, PHIP, OLFM2, FES, PSMD14, NRXN3, CLPTM1L, DDX46, PCDHB15, SCN8A, DNAJC13, DNMT3A, CNTN4, PLA2G3, ABHD13, ASPNAT, ATP1B2, P4HA2, RASAL2, SPTAN1, CELSR2, PNLIPRP1, ATG14, PSMD2, SMAP1,
PPT1, TTC9C, TRIM63, ABCB9, NASP, ATF7IP, SLC25A4, TXNDC16, SIRT2, HPCAL4, CYFIP1, ADGRL1, LAMP2, APPBP2, PORCN, NUP155, ZNF608, NUCB2, LAPTM4A, SNX2, REST, RRN3, MTMR1, THADA, LIN54,
RIOK3, PDGFRB, KIAA0319L, TTN, LOXL2, GLUD1, EPN3, SLC43A2, BCL11A, ZNF610, GATAD2B, DDX47, GAPDH, RANGAP1, ANKRD12, PHF12, PELI3, RAP1GDS1, H2AC12, ELP2, CASK, ITPR1, DAAM2, MTOR, DLGAP5,
NBEA, TGFB2, KIF5A, CAMK2A, HLF, ABI2, MTHFD1L, NABP1, TIMCC, PSMC1, MRTFB, HIPK3, MYT1L, RAI14, HPF1, LRBA, WDFY3, ABHD4, NUMA1, HACD2, CAMKK2, CHL1, SNAP23, ANKHD1, TBC1D15,
RAB11B, FSD1, SMAP2, ABCA3, ZNF780A, LDHA, DCK, SLC1A3, NFIA

Targets supported by HITS-CLIP, PAR-CLIP (94):
- ACAT1 (acetyl-CoA acetyltransferase 1)
- AKT1 (AKT serine/threonine kinase 1)
- AMD1 (adenosylmethionine decarboxylase 1)
- ANKRD50 (ankyrin repeat domain 50)
- ANKRD52 (ankyrin repeat domain 52)
- APEH (acylaminoacyl-peptide hydrolase)
- ARF1 (ARF GTPase 1)
- ARHGAP17 (Rho GTPase activating protein 17)
- ARID2 (AT-rich interaction domain 2)
- ARL8A (ARF like GTPase 8A)
- ATRN (attractin)
- B3GNT2 (UDP-GlcNAc:betaGal beta-1,3-N-acetylglucosaminyltransferase 2)
- BAG4 (BAG cochaperone 4)
- BUB3 (BUB3 mitotic checkpoint protein)
- CD59 (CD59 molecule (CD59 blood group))
- CEP57 (centrosomal protein 57)
- CHD4 (chromodomain helicase DNA binding protein 4)
- CLASP2 (cytoplasmic linker associated protein 2)
- CLTC (clathrin heavy chain)
- CNOT3 (CCR4-NOT transcription complex subunit 3)
- COL6A1 (collagen type VI alpha 1 chain)
- CPEB4 (cytoplasmic polyadenylation element binding protein 4)
- CSDE1 (cold shock domain containing E1)
- CTDNEP1 (CTD nuclear envelope phosphatase 1)
- CTSA (cathepsin A)
- CUL2 (cullin 2)
- DCAF12 (DDB1 and CUL4 associated factor 12)
- DCAF5 (DDB1 and CUL4 associated factor 5)
- DDX3X (DEAD-box helicase 3 X-linked)
- DICER1 (dicer 1, ribonuclease III)
- DSEL (dermatan sulfate epimerase like)
- DYNC1H1 (dynein cytoplasmic 1 heavy chain 1)
- DYRK2 (dual specificity tyrosine phosphorylation regulated kinase 2)
- EDC3 (enhancer of mRNA decapping 3)
- EIF4G2 (eukaryotic translation initiation factor 4 gamma 2)
- ERF (ETS2 repressor factor)
- FN1 (fibronectin 1)
- GRIN1 (glutamate ionotropic receptor NMDA type subunit 1)
- HECTD1 (HECT domain E3 ubiquitin protein ligase 1)
- HNRNPK (heterogeneous nuclear ribonucleoprotein K)
- KDM5B (lysine demethylase 5B)
- KPNA4 (karyopherin subunit alpha 4)
- LARP4B (La ribonucleoprotein 4B)
- MDN1 (midasin AAA ATPase 1)
- MED13 (mediator complex subunit 13)
- NECAB3 (N-terminal EF-hand calcium binding protein 3)
- NET1 (neuroepithelial cell transforming 1)
- NFAT5 (nuclear factor of activated T cells 5)
- NFATC3 (nuclear factor of activated T cells 3)
- NONO (non-POU domain containing octamer binding)
- NPEPPS (aminopeptidase puromycin sensitive)
- NRP1 (neuropilin 1)
- NUDT3 (nudix hydrolase 3)
- PAFAH1B1 (platelet activating factor acetylhydrolase 1b regulatory subunit 1)
- PALLD (palladin, cytoskeletal associated protein)
- PC (pyruvate carboxylase)
- PCBP1 (poly(rC) binding protein 1)
- PCDH9 (protocadherin 9)
- PHLDA1 (pleckstrin homology like domain family A member 1)
- PHLPP2 (PH domain and leucine rich repeat protein phosphatase 2)
- PKM (pyruvate kinase M1/2)
- PLPBP (pyridoxal phosphate binding protein)
- PTPN11 (protein tyrosine phosphatase non-receptor type 11)
- PTPRT (protein tyrosine phosphatase receptor type T)
- PURA (purine rich element binding protein A)
- RAPGEF2 (Rap guanine nucleotide exchange factor 2)
- RBM39 (RNA binding motif protein 39)
- RPS19 (ribosomal protein S19)
- RUVBL2 (RuvB like AAA ATPase 2)
- SEC61A1 (SEC61 translocon subunit alpha 1)
- SECISBP2L (SECIS binding protein 2 like)
- SLC12A7 (solute carrier family 12 member 7)
- SLC30A1 (solute carrier family 30 member 1)
- SND1 (staphylococcal nuclease and tudor domain containing 1)
- SON (SON DNA and RNA binding protein)
- SPTBN1 (spectrin beta, non-erythrocytic 1)
- SUPT20H (SPT20 homolog, SAGA complex component)
- TAF3 (TATA-box binding protein associated factor 3)
- TAOK1 (TAO kinase 1)
- TBL1XR1 (TBL1X/Y related 1)
- THBS1 (thrombospondin 1)
- TLN1 (talin 1)
- TMEM181 (transmembrane protein 181)
- TMOD2 (tropomodulin 2)
- TPM3 (tropomyosin 3)
- TRIM33 (tripartite motif containing 33)
- UBR5 (ubiquitin protein ligase E3 component n-recognin 5)
- UHMK1 (U2AF homology motif kinase 1)
- USP9X (ubiquitin specific peptidase 9 X-linked)
- WAC (WW domain containing adaptor with coiled-coil)
- ZBTB18 (zinc finger and BTB domain containing 18)
- ZBTB43 (zinc finger and BTB domain containing 43)
- ZNF384 (zinc finger protein 384)
- ZNF609 (zinc finger protein 609)

Targets supported by Luciferase Reporter Assay, Western Blot, qPCR (1):
SMO

Targets supported by PAR-CLIP (948):
PCBP2, ZNF708, VPS35, WEE1, FBRS, TM7SF3, ZDHHC16, NUAK2, GGA3, ST8SIA4, FIGN, MTPN, DYRK1A, CDC23, CPEB3, CCSER2, CDK6, ADORA2B, SBNO2, ARL14EP, MCCC2, TENT5A, BYSL, BAP1, PGBD1,
ERCC6, PSMC3, ARL4C, ATP6V0D1, NDUFC2, NCAPD3, EPHX1, FCHSD1, UFL1, KLF11, SETD1B, ZDHHC17, PDAP1, QKI, SLC35E1, PROSER1, HCFC1, ISY1-RAB43, FBXO33, SF1, SLK, EXOSC3, SCARF2, GCN1, KDELR2,
UCK2, ZNF800, SERPINB5, DEDD, LRIG2, MAP4K3, PABPC1, HGS, MTRNR2L6, EIF3M, CSNK1E, CASP6, DIDO1, CD46, POU2F1, RBM12, MAPKAPK2, DNAJA1, LDHB, TRMT11, WASF2, MID1, U2AF2, ITPRIP, ARID1A,
STRBP, AP3D1, NFATC2, TTBK2, MPI, NRP2, SRSF7, TSPAN3, PLCL1, ZMAT3, PLP2, NUF2, FZD8, ATP2B1, KIF2A, FAM20B, SLC39A14, PAN2, ZSWIM8, SELENOT, TRIQK, INCENP, CDK9, MAP1B, KDM7A,
MISP, BRIX1, PRPS2, AGO2, MAGEF1, USP27X, PWWP2B, KIRREL1, ITGB8, TM9SF4, CUL4A, ERCC3, LAMP1, SET, ATL2, M6PR, LIMA1, TMEM167B, TMEM161B, ANKRD46, ITGB4, SNU13, SSH2, RC3H2, GPR179,
GANAB, TCF3, CSK, SIX4, CKS2, TRA2A, FREM2, UBAP1, FZD3, H2BC21, CEP126, PITPNM1, WDR43, ATP6V1D, HSPA5, KMT5B, ALDH6A1, KIAA0232, KCNQ4, CDC42BPB, NOTCH2, KDM5C, EEF1D, CNNM4, KLHL25,
SNHG32, FASN, MREG, PPP4R1, ABHD14B, UBE2D2, HNRNPA2B1, SIRPA, TMEM9B, HSPA9, ZXDA, JARID2, NCLN, TAF1L, FEN1, RNF26, FOSL2, PCGF3, ECT2, TMEM69, PTGES2, NDUFC1, EIF2AK4, SERPINA1, MKI67,
PARP1, LCLAT1, SLC19A2, CDKN1A, ETNK1, SLC71A1, SPOP, TMED1, RESF1, DCBLD2, H3-5, PKP3, RAB1B, MRPL30, OS9, KPNA6, SSU72, TOP2A, RPL4, C6orf120, SDC1, WASHC4, PDE8A, PRR14L, FOCAD,
MTBP, RPS16, MAN1B1, CHD7, ALKBH5, SRPRA, PRPF8, PHKG2, BKGD, CUL1, SH3PXD2A, RPL3, MRFAP1, MED1, ITGA6, POLR3A, KARS1, SLC16A3, CPNE1, NCOA1, PHETA2, FKBP10, SETD5, ZYX, BTF3,
PEG10, UBE2R2, AKAP12, AARS1, CLU, SCYL2, SEPTIN2, PRRC2C, CANT1, C21orf91, SLC7A5, PSMA4, TPX2, DDOST, MED12, PPP1R37, CARMIL1, POU2F2, WBP1, TFPI, AMMECR1, CD4, ITPR3, CHSY3, FRS2,
NF2, OR3A1, CCDC43, HAUS6, ARRDC3, TBC1D31, ACD, WARS1, USP47, KPNA1, SH3BP5L, RSBN1, COPS4, CEP170B, ATG9A, DCAF13, TCF4, RFC2, UBN2, ZBTB10, HIPK1, TACC3, MTSS2, ATXN7L3B, C11orf68,
SLC6A9, PRKCSH, G3BP2, BCL6B, ZNF148, G6PC3, ZNF408, DNAH5, ARID1B, NUDCD1, CLPTM1, TEX2, FZD4, LRCH3, POSTN, WBP1L, SH3KBP1, TBR1, VCPIP1, CEP350, ENTREP3, SENP3, CLEC16A, HSPA8, TRAP1,
ZNF526, AKAP13, SRC, BUD23, TBL1X, MRPL3, RAMAC, RRP12, SAXO1, ANKRD17, ATP6V1B2, MOCOS, ZBTB20, PRAG1, VEZF1, TMEM265, TUBA4A, EMILIN2, GSK3B, ACVR1B, PGK1, DDR1, PDPK1, FAM20C, SOWAHC,
ZFAND3, LHX4, RPS27AP5, CDKN2B, EIF3A, PTCD1, AHNAK, NHLRC2, FGD3, ARHGEF16, NSD1, ZDHHC4, KLF6, PBX3, QTMAN, CCN1, SYNGR2, HDGF, EXT2, SLC23A2, SESN2, ZC3H12A, ARF5, NFIL3, ZRANB1,
MBOAT7, CSMD2, SLC43A1, TAF15, BCL2L2, ZMYM2, MARK2, GSTP1, HDAC5, PPP1R12A, FBXW11, DYNLL2, MON2, UHRF2, LMNB1, AGPAT5, MAPKAPK3, TBKBP1, EFCAB8, ZNF257, MARCHF7, EFNB2, NLGN2, ACVR2B, RELA,
GOLGA2, NXN, TARS1, TRMT61A, WNK1, TMEM185A, TMEM107, ST3GAL4, ACIN1, MAF1, HM13, BAZ1B, FLNA, DLC1, TMEM185B, MCAM, CCNB1, UBE2Q1, HAPSTR1, SYVN1, NFE2L1, SCD, TMEM64, SYNE2, SPATA2,
RCHY1, ITGA9, XPO1, MACC1, RORA, SCYL1, ACTR2, KPNA2, ZNF274, CACUL1, IRF2BP2, SLC31A1, ARC, CTDSP1, YY1, ANPEP, CAPN14, MMP13, MTRNR2L1, CTPS1, ATF7, IARS1, MCM4, GMPPB, PRKDC,
LTAP1, CD276, CD74, MUC5B, PLPP5, GTF2B, TXLNA, S100A9, AGPAT1, FADS2, JAK1, TRIB3, CDADC1, TPT1, TECPR2, CREBBP, ZDHHC8, EIF3K, KLHL6, PXN, PI4K2B, CDC50B, NFIX, OSBPL1A, ETFA,
PHC3, ZBED6, ENSG00000254692, DLG5, AZI2, SMOX, UBE2L6, ATAD2B, GLOD4, PUM2, ADAR, PLCB2, HTR1E, AEN, NIBAN2, CRTAP, INSIG1, SCAMP3, TAP1, TMEM147, NCSTN, QSOX2, MCM7, ALAD, SDE2,
RNF169, CCNG1, PPARD, TNFRSF19, SLC16A12, DPYSL3, PDHX, CCDC88B, TMF1, AKTIP, KNOP1, ANTKMT, SNORC, OXSM, POLR1F, PTPN4, CDKN2A, TMEM33, IRF1, ASH1L, SYT14, ZDHHC18, CHPF, YAF2, LUC7L2,
PHLDA2, PGM1, FOXJ1, USP3, INTS7, HUWE1, TNFRSF10A, MKNK2, SUGT1, SMG7, PLD3, HDAC9, AP1G1, NUP62, B4GALT1, KDM3A, SKI, VARS1, DDX6, SRRM2, KAT6A, COL6A2, MED13L, KIF3A, AK4,
MIER1, OAS3, ZFAND5, PPFIA1, TRAF3, DDX39B, PTGS2, EIF2A, MDK, SOX4, TIA1, ESD, CLSPN, TCF20, TRIM25, ABCC3, RPS29, NABP2, SURF4, RRP9, RPL11, HNRNPU, ADGRG6, SP1, SPHKAP,
PANK1, EI24, DST, CALCOCO2, SLC30A6, MPZL2, SERINC2, TP53INP1, GON4L, VPS33A, SPATA13, INO80, SF3B3, MLF2, TIMM50, ASNS, LYPLA1, ANO1, TMEM14A, RNF10, HP1BP3, TAF9, ATXN7L3, H1-4, ZBED5,
SRSF5, RBAK, XAB2, VDAC2, TUBA1C, TKT, ANKIB1, NT5DC2, FAM107A, DOCK5, DUSP4, MAP4, FASTKD5, PRKCZ, MPP2, CTSC, SENP5, SMARCD2, TMTC3, PLEC, LONP1, ENSG00000282988, BDKRB2, QPCTL, TRIP6,
PXDN, TGOLN2, LIN9, PIP4K2C, EML6, ZNF714, CSNK2A1, SRGN, NUP210, ATP6V0B, OTUB2, ZDHHC21, SLAIN2, KLK8, KIF1C, EBF1, STIP1, EFHD2, MAP4K2, TBCE, TMEM11, MAP3K9, KIF1A, ARF3, USP39,
PRSS22, TCERG1, FOXD1, SLC19A1, SLC4A7, MPDU1, SLC37A4, TECR, POLR3D, STAG2, USP30, MAD2L1BP, TONSL, TRRAP, CLCF1, TSLIG3A, DIAPH1, GRN, ZMYM3, NDN, ZNF106, TMEM127, TGFBRAP1, CEP83, OSBPL6,
KLHL21, SFMBT2, ZNF724, CHID1, ZFP36L1, NUP50, SREK1, NUFIP2, CD44, PPM1A, TET3, ACACA, ITGA3, ENSA, TNFAIP1, FEM1C, MED12L, MFN2, RPS8, ZNF256, DDX54, GRHL2, EMP3, RAB14, NSFL1C,
PSMB1, CASP2, ZNF217, NINJ2, CDK8, ZSCAN30, NBAS, USP42, ENAH, PNN, PLXNA1, ZNFX1, MSN, RAB11A, PPP2R5D, SFT2D2, BTG2, PALM2AKAP2, PPM1G, SUSD6, B4GALT5, ABHD17B, SETD2, SIPA1L2, ZNF107,
SAR1A, THOC5, BAX, WBP2, TNPO2, ZNF512B, SUGP2, PSAT1, GTF3C2, GPS1, RBM10, CERS2, DIPK1A, PDE4A, SEMA4C, ZHX1, DLD, ACP2, USP5, RYR3, FAM171A1, NUCKS1, MYO1G, KCNU1, ILK,
PSMB2, LRRC57, EDRF1, SPRED1, ZNF622, ARHGEF11, ZNF841, ATXN2L, WWP1, PLA2G4A, PTPN1, SNX6, CAMSAP2, IGF1R, MT-ND5, JAG1, CAB39, SEPHS1, COPA, TPM4, DMD, TRAPPC10, PRDM2, SKOR2, SBF2,
BRD8, RPN2, HDLBP, TRIM28, ZNF827, JMJD1C, DNAJB6, DHX9, TGM2, APEX2, GATM, SACK1G, THUMPD3, MIDN, BICD2, DCP2, TMEM97, SACS, GRAMD1B, MRPS34, DGKK, PISD, KMT5C, MTHFD2, KMT2C,
EWSR1, ARHGAP30, WDR83OS, CPNE3, ASMTL, PPAN-P2RY11, CFLAR, CHD2, EEF2, GBA2, ZNF431, NCOR2, DECR1, CCDC85C, METAP2, RRBP1, CBL, YKT6, HIF1A, NDUFAF3, CAPN2, EIF4G1, CHST1, ENO1, GATAD1,
KPNB1, DSCAM, NPLOC4, ADGRB1, RPL17-C18orf32, XRN1, SEMA7A, FBXW7, EIF4A1, NRAS, NFKBIA, BCL9L, LCOR, ZSWIM4, TRAM1, NUP43, SETD3, LATS1, ITGA5, DAB2IP, KSR1, DGCR2, EPHB4, RRM2, CUL4B,
GAS2L3, SMC2, HSPH1, CLINT1, PRDX3, PRC1, WAPL, SBK1, DCTN1, ZNF12, SPRY4, RIF1, POLR2C, PIP5K1C, MYCBP2, SLC6A5, REV3L, NIPBL, MEAF6, IPO9, VAMP2, ATP1A1, KCTD8, TTPAL, FNDC3B,
PRR12, EZR, EIF2AK2, NDST2, SLC1A5, RCC1, CNOT10, SLC39A7, SMARCC2, ZNF292, UGCG, GDPGP1, YWHAB, NUCLEOLIN, ITIH5, FLNB, OPLAH, RAB30, SUN2, TMEM218, BRPF1, AKT2, UTP20, SUPT6H, P4HB,
LGALSL, RPS6KB1, POP4, NLN, ATP5F1B, CDC45, PNPLA8, ACYP1, ACTN1, GRINA, ZNF850, NCOA7, DHX40, LONRF1, SERBP1, TRIO, GABPB1, FKBP4, NIN, GALNT2, WDFY2, UBR4, LINGO3, DDX24, GSE1,
PTDSS1, TRAPPC6B, ENSG00000250644, ATP12A, TNRC6B, RPS25, MYL6, HK1, TPBG, ATG16L1, HDAC1, ZNF451, EYA3, MRC2, GMIP, PXDC1, CEP78, PYGL, ACADM, CDC5L, IGF2BP2, IER2, TMEM132C, PLXNB2, ZDHHC5,
DCTN5, EIF2S1, KLHL11, ACTR5, CD81, MDM2, METTL13, NSDHL, NCS1, PABPN1, NEU4, HIPK2, HNRNPL, FBXO10, STOML2, BSG, EIF2B1, TMEM9, PLK4, TRIM71, ATP5F1A, ZNF728, MAT2A

Targets supported by PAR-CLIP, qCLASH (1):
- EPRS1 (glutamyl-prolyl-tRNA synthetase 1)

Targets supported by qCLASH (2):
- GNS (glucosamine (N-acetyl)-6-sulfatase)
- MARCHF6 (membrane associated ring-CH-type finger 6)

microRNA: hsa-miR-338-3p
